Transcription factor: ZNF491 (zinc finger protein 491)
Species: Homo sapiens
Database: ChEA3 tissue library, prostate
Content: genes co-expressed with the factor in samples of this tissue

Co-expressed genes (300):
PCDHB15, ANKRD28, ZNF253, PCDHB5, PCDHB8, PCDHB2, RP11-780M14.1, ZNF43, ZNF772, PCDHB13, ZNF736, SCARB2, USP9Y, ZNF606, ZNF737, TRAPPC11, CTC-360J11.4, ZNF680, FAM81B, PCDHB14, ZNF610, TOP2B, GASK1B, RP11-255H23.2, DSEL,
POLI, LUZP2, SEMA6A, ROPN1B, TTC3, PCDHB18P, ZNF717, ZNF91, GPR160, SLC25A2, ZFP28, ACTG1P1, ZNF681, CCNG2, CLCN3, OR13Z3P, ZFP62, BRD9P2, ATP2C1, CSMD1, ALCAM, SETP17, APPL2, AC009237.11, DLX1,
HGFAC, TVP23BP1, KCNMB2, SEC22C, PCDHA1, CAPN7, PRDX2P3, PCDHB11, PCDHGA1, DSC2, CTC-447K7.1, MCCC2, ZNF730, SLC30A9, ZFY, SKIC3, GTF2IP6, KCNK12, GUCY1A1, KIAA1143, STX19, PPP4R3B, RP11-478C6.1, GABRG1, MATR3,
ZNF776, ZNF671, AQP12B, SLX4IP, RP11-517B11.6, ZNF93, NAALADL2, RP11-451H23.1, A4GNT, METTL14, ATP11B, FZD3, CTXN3, MIA3, C1orf185, GTF2IP4, ZNF33CP, ZNF880, ZNF528, PABPC1P7, RPL7P17, ZNF559, SP3, MOB1B, IL17B,
TMEM181, DUX4L9, MRPL57P3, MBTD1, PLCB4, ELOCP21, AC092159.1, SLC17A3, GUSBP6, COX6B1P5, SH3RF1, PSD3, RP11-206P5.2, ACOT12, RANBP3L, AC016561.1, RP11-122G18.9, AC020550.7, ETV1, BCL2L12P1, RPL3P13, RP3-522D1.2, SLC39A6, RP11-270B14.1, ZNF677,
SMARCC1, CTC-563A5.4, AQP12A, MTND3P16, RP11-708J19.3, NPY5R, ATP8A1, RP11-440D17.5, ZNF229, RP11-447H19.4, VN1R13P, CCDC110, GCG, RPS17P1, RP4-801G22.3, ZNF343, RP4-771M4.2, PEX1, MTND4LP17, RP11-373N24.2, RBL2, AC007969.4, AC092578.1, PLA2G12A, RP11-480D4.4,
CYCSP12, RP4-633H17.2, C2CD5, HTR1F, RP11-332L8.1, RP11-369K17.2, RPL23AP40, RP11-136I13.1, RP11-756P10.1, ZNF433, FAM20B, TMEM170B, FOXA1, LIN28AP1, MAS1L, RP3-336K20__B.2, RP3-520B18.1, DPPA2P3, AC069213.4, ZNF33B, RP4-682E18.1, PPP1R9A, RP11-690C23.3, CTD-2593A12.3, NBPF22P,
NCOA2, C3orf22, RP11-435F17.3, Z95704.3, RP11-492I2.1, ALLC, MCFD2P1, RP5-837O21.2, AC009237.8, RXFP3, ZDHHC19, RP11-39E3.5, UBTFL8, AC005041.11, ZNF418, RPL17P17, H1-8, PCDHB4, RALGPS2, HACL1, ZNF84, PCDHGB1, MSGN1, RP11-174F8.1, PHF14,
UBL5P3, C5orf52, ZNF664, VN1R71P, GMCL1, CSRNP3, ALMS1P1, RPL6P9, CTD-2301A4.1, GTF2F2P1, FNBP1L, PAIP2B, MRPL50P1, TXNRD3, RP11-98D18.7, FAM170A, AC096649.1, RP11-447L10.1, CDK19, PAPSS1, EIF3KP1, BCL9P1, DDX11L10, FOXD4L1, ROPN1,
ZNF112, IL38, GCNT2P1, CBR4, RP11-72K17.1, DAP3P2, CTD-2522B17.8, PCDH11Y, PPM1H, RAB11A, RP11-648M2.1, ZFP30, CTD-2235C13.1, RP11-466G12.2, GPX5, AC092933.3, PGGT1B, RP5-966M1.7, RP11-157J24.1, TMEM123, PCNX4, UBA5, GTF3AP1, SNAI1P1, PRSS46P,
RP11-550I24.3, LTN1, RP11-416H1.1, GPATCH2, RP11-15B17.2, ASS1P7, IFT57, SMARCAD1, PREPL, ZNF625, ZIK1, DNAJB14, KRT18P63, DZIP3, ZSCAN31, ZNF844, PEG3, GNAT1, TMEM144, SEPHS1P6, PCMTD1, EIF4EP2, RP11-390G14.1, RAB17, XBP1P1,
TMED10P2, VN1R1, RP11-731C17.1, UBP1, LANCL1, TBC1D5, TULP4, MYO6, SMAD9, ZDHHC17, ZNF254, CCSER1, CENPC, SLC31A1P1, COX20P2, RP11-576C2.1, HMGA1P2, RP11-449H3.2, OR7E122P, APPL1, KMT5B, GRAMD1C, AOX3P, HSPE1P23, SETP11
